# follicle stem cell

Organism: Drosophila melanogaster
Source: Alliance of Genome Resources curated wild-type expression

Stem cell from which the follicle cells that envelop the germline cyst derive. They develop from the larval follicle stem cell progenitors (Slaidina et al., 2020). There are two follicle stem cells in each germarium, located at opposite sides of the lateral wall of the germarium, in between regions 2a and 2b (Reilein et al., 2017). Each follicle stem cell produces over 500 follicle cells from nine cell divisions (Airoldi et al., 2011).

Genes expressed here (15):
- baz (bazooka): (adult stage, immunohistochemistry) PMID:24991805; (oogenesis, immunohistochemistry) PMID:24991805
- Capr (Caprin): (adult stage, immunohistochemistry) PMID:22493746; (oogenesis, immunohistochemistry) PMID:22493746
- cas (castor): (adult stage, immunohistochemistry) PMID:23610413; (adult stage, immunohistochemistry) PMID:27836963; 2 more
- dlg1 (discs large 1): (oogenesis, immunohistochemistry) PMID:24991805; (adult stage, immunohistochemistry) PMID:24991805
- eya (eyes absent): (adult stage, immunohistochemistry) PMID:27836963; (oogenesis, immunohistochemistry) PMID:27836963
- Fas3 (Fasciclin 3): (oogenesis, in situ reporter) PMID:19948890; (oogenesis, immunohistochemistry) PMID:19948890
- Inx2 (Innexin 2): (adult stage, RNA in situ) PMID:22001874
- l(2)gl (lethal (2) giant larvae): (adult stage, immunohistochemistry) PMID:24991805; (oogenesis, immunohistochemistry) PMID:24991805
- Lis-1 (Lissencephaly-1): (adult stage, RNA in situ) PMID:10498683
- Notum (notum): (oogenesis, in situ reporter) PMID:24131631; (adult stage, in situ reporter) PMID:24131631
- ptc (patched): (adult stage, in situ reporter) PMID:25680813
- scrib (scribble): (adult stage, immunohistochemistry) PMID:24991805; (oogenesis, immunohistochemistry) PMID:24991805
- sli (slit): (oogenesis, immunohistochemistry) PMID:19948890
- sov (small ovary): (oogenesis, in situ reporter) PMID:31558581
- tj (traffic jam): (oogenesis, in situ reporter) PMID:24131631; (adult stage, in situ reporter) PMID:24131631

Identifier: FBbt:00004903
Synonyms: epithelial follicle stem cell; FSC
Parent terms: is a gonadal somatic stem cell; is a somatic cell of ovariole; part of germarium
